# regulation of protein localization

Organism: Sus scrofa
Source: Gene Ontology annotations
Aspect: biological process
Further genes annotated only to more specific terms: 415
Evidence codes: IBA biological aspect of ancestor; IDA direct assay; IEA electronic annotation; ISS sequence or structural similarity

Any process that modulates the frequency, rate or extent of any process in which a protein is transported to, or maintained in, a specific location.

Genes annotated directly (10):
- AAK1 (AP2 associated kinase 1): involved in, ISS
- ADCYAP1 (adenylate cyclase activating polypeptide 1): involved in, IDA PMID:9603988; IBA; IEA
- INPPL1 (inositol polyphosphate phosphatase like 1): involved in, ISS
- RABGAP1L (RAB GTPase activating protein 1 like): involved in, IBA
- VIP (vasoactive intestinal peptide): involved in, IDA PMID:9603988; IEA
- RACK1 (receptor for activated C kinase 1): involved in, ISS
- TMEM231 (transmembrane protein 231): involved in, IBA
- LOC733579 (tripartite motif protein TRIM5): involved in, IBA
- RAB14 (RAB14, member RAS oncogene family): involved in, IEA; ISS
- PLEKHM2 (pleckstrin homology and RUN domain containing M2): involved in, IBA; IEA

Genes annotated directly: involved in, IEA (24):
RAB9A PPM1F MAP2 KRT5 ZDHHC18 CEP120 VPS4A TRIM25 RAB23 STX6 CASP3 DSP INS DZIP1L STX10 ITGB3 GHRH DVL1 DVL3 USP8 TRIM46 TRIM17 NKX3-1 BORA

Identifier: GO:0032880
Synonyms: regulation of cellular protein localisation; regulation of cellular protein localization; regulation of protein localisation
Parent terms: is a regulation of localization
Regulates: regulates intracellular protein localization
Child terms with annotated genes: regulation of establishment of protein localization (232); regulation of protein localization to lysosome (2); regulation of protein localization to cell-cell junction (5); regulation of protein localization to nucleus (67); regulation of protein localization to spindle pole body (1); regulation of protein localization to synapse (15); regulation of protein localization to microtubule (4); regulation of protein localization to cilium (9); regulation of protein localization to mitochondrion (13); negative regulation of protein localization (99); positive regulation of protein localization (236); regulation of protein localization to cell periphery (91); regulation of protein localization to centrosome (10); regulation of protein localization to chromosome, telomeric region (1); regulation of protein localization to phagocytic vesicle (1); regulation of protein localization to kinetochore (2); regulation of protein localization to membrane (97); regulation of protein localization to endoplasmic reticulum (3); regulation of protein localization to chromatin (8); regulation of protein localization to endosome (11); regulation of protein localization to cell leading edge (1); regulation of protein localization to cell surface (18)
